ghrelin receptor binding
Canis lupus familiaris, Gene Ontology annotations

Binding to a ghrelin receptor.

Identifier: GO:0031768
Synonyms: type 1 growth hormone secretagogue GH-releasing peptide receptor binding
Parent terms: is a G protein-coupled receptor binding
Aspect: molecular function
Evidence codes: IBA biological aspect of ancestor; IEA electronic annotation; ISS sequence or structural similarity

Genes annotated directly (1):
- GHRL (ghrelin and obestatin prepropeptide): enables, ISS; IBA; IEA
